telomere maintenance via telomere trimming
Homo sapiens, Gene Ontology annotations

A process that contributes to the maintenance of proper telomeric length and structure via the activation of telomere shortening pathways that compensate telomerase-dependent excessive telomere elongation. Telomere attrition is mediated by a mechanism which involves the generation of single-stranded C-rich telomeric DNA, and the formation and removal of double-stranded telomeric circular DNA (T-circles). Telomere trimming is an independent pathway to recombination-mediated telomere elongation and the well-documented gradual telomere attrition that accompanies cellular replication.

Identifier: GO:0090737
Parent terms: is a telomere maintenance
Child terms with annotated genes: t-circle formation (11)
Aspect: biological process
Evidence codes: IGI genetic interaction

Genes annotated directly (2):
- XRCC3 (X-ray repair cross complementing 3): involved in, IGI with NBN PMID:27918544
- NBN (nibrin): involved in, IGI with XRCC3 PMID:27918544

Further genes annotated to more specific terms (9):
BLM, DNA2, ERCC1, EXO1, SLX1A, SLX4, SMARCAL1, TERF1, WRN
